GO term: nuclear-transcribed mRNA catabolic process, deadenylation-dependent decay
Species: Aspergillus nidulans FGSC A4
Database: Gene Ontology annotations
Description: A major pathway of degradation of nuclear-transcribed mRNAs that proceeds through a series of ordered steps that includes poly(A) tail shortening and that can regulate mRNA stability.
Identifier: GO:0000288
Synonyms: deadenylation-dependent mRNA decay; mRNA breakdown, deadenylation-dependent decay; mRNA catabolic process, deadenylation-dependent; mRNA catabolic process, deadenylylation-dependent; mRNA catabolism, deadenylation-dependent; mRNA catabolism, deadenylylation-dependent
Parent terms: is a nuclear-transcribed mRNA catabolic process; is a mRNA destabilization
Child terms with annotated genes: nuclear-transcribed mRNA poly(A) tail shortening (10); deadenylation-dependent decapping of nuclear-transcribed mRNA (7)
Aspect: biological process
Evidence codes: IBA biological aspect of ancestor; IEA electronic annotation

Genes annotated directly: involved in, IBA (4):
ANIA_07474, ANIA_06587, ANIA_04965, ANIA_07628

Genes annotated directly: involved in, IEA (5):
ANIA_02080, ANIA_07554, ccr4, pan2, pan3

Further genes annotated to more specific terms (13):
- ANIA_10719 (U4/U6-U5 snRNP complex subunit LSM6)
- ANIA_10010 (decapping enzyme complex catalytic subunit DCP2)
- ANIA_07298 (endonuclease/exonuclease/phosphatase family protein)
- ANIA_05898 (CCR4-NOT core subunit CDC36)
- ANIA_00767 (putative small nuclear ribonucleoprotein (LSM7))
- ANIA_10228 (CCR4-NOT core ubiquitin-protein ligase subunit MOT2)
- ANIA_02751 (protein pat1)
- ANIA_07746 (protein dcp1)
- ANIA_04585 (uncharacterized protein)
- ANIA_03669 (CCR4-NOT core subunit CAF40)
- ANIA_07492 (putative mRNA decapping hydrolase)
- vts1
- LSM4
